# ZNF614 (zinc finger protein 614)

Organism: Homo sapiens
Source: ChEA3 tissue library, brain
Content: genes co-expressed with the factor in samples of this tissue

Co-expressed genes (300):
MTCO2P30, RP11-1008M1.1, MTCO1P31, MTCO1P30, NEPNP, NLGN4Y, RP11-320P11.1, AHCYP3, RP11-1109M24.7, NPAT, NXNL2, RP11-113D6.10, RP11-232D9.4, AC009477.7, RP11-536C10.9, RP11-313H3.1, CYCSP41, KLHL28, MEIOB, RP11-255H23.5, RP3-388N15.2, OR8B8, AC006042.8, RP11-259P15.4, ENKUR,
TLK1, AC062016.1, TECRL, RP11-52B19.1, AC064850.4, MCTP2, TRAPPC3L, ZNF596, SLC22A2, RP11-453N18.1, ZNF420, TAS2R7, AL121578.7, SYF2P2, RP3-520B18.1, RP11-580P21.1, IGDCC4, CCDC197, SRSF3, AF241726.2, GLUD1P9, SLC35F1, ADH4, CCDC82, RPS3AP30,
OIT3, KIF20B, RP11-351O1.4, AC013267.1, PRKD3, TPH2, EFCAB8, ZNF564, AC007253.1, HMGB1, ETNK1, CAPZA2, PPP1R1AP1, ADAMTS9, RP11-389C8.1, TENT2, CCNT1, HACL1, UTS2B, TCF4, DHX15, KANSL1L, CHD9, RP11-21I4.3, DCUN1D1,
DNAJC19P5, C5orf34, WDR36, BNIP3L, CEP350, UGGT2, HEY1, FAM231D, NPM1P12, FBXO24, EIF4E, NUP107, TTC34, MAPK1IP1L, EIF1P6, TMPRSS11D, CREB5, ZDHHC13, OSTCP8, ZNF518B, DELEC1, ATP5MFP1, SRGAP2, BCHE, ZNF562,
SLC4A7, ACSS3, LINC01347, TMEM217, RP11-244H3.4, HBP1, BEST3, RPS20P22, RALGAPA1P1, LINC03124, ZBTB1, HMGCS1, ZNF284, MPPED2, RP4-675G8.3, P4HA1, RPL9P30, ALG10B, ZNF439, FOXG1, SUGT1, NUF2, SPATA6L, ORC4, ST6GAL2,
RDH16, CRIPTOP5, C3orf70, ZNF840P, CYSLTR2, EVI5, ALPK1, RP11-231N9.1, AKR1B15, YTHDC2, PUM2, PRR32, TEX13C, MEX3C, ACSM2B, ARX, CFAP69, MTND4P1, TOP2B, MIPEPP2, ACVR2A, FCRL3, STON2, EFCAB6, ZNF644,
TRMT13, FRK, MTND1P19, FANCB, HSPD1P5, SDCBP, NUSAP1, ERP44, CSNK1G3, LINC02898, TIGD1, SERPINA10, SLFN12L, UBE2W, LDHAL6CP, BMI1, PSMB11, ZNF66, RP11-30B1.1, RP11-646I6.3, CTD-2554C21.2, WDR12, OFD1P5Y, SAMM50P1, GCSAML,
DDX3X, FAM171B, NFIA, AKAP13, ZNF292, SNRPGP10, NHSL1, NPM1P17, ZNF506, QRICH1, CDK1, RP11-426K3.1, RP11-448K10.1, RP11-153M7.3, TOPORS, RP4-635A23.3, FAM163A, ZNF723, VNN3P, NAA15, C2orf76, DDX5, SGPL1, RESF1, ZNF451,
PPWD1, PTBP2, SYNC, C6orf62, RBBP4, ZNF638, ACSM2A, ASB4, PPP6R3, CCDC169, RP11-211A18.2, KDM5D, EFCAB3, WTAP, STRN3, TRIM59, BAZ2B, PDS5B, BBS9, SDE2, NXF4, C18orf54, AP002962.1, ROCK1, ANKRD20A19P,
ZNF22, SREK1, PPIP5K2, ZNF670-ZNF695, NEMP1, LRRC3B, RP11-484L7.2, MSMO1, CYSLTR1, ZNF91, TMEM33, UGT1A1, MIPOL1, CENPE, RP11-619A10.1, TBL1XR1, CSNK1A1, RP11-568K15.1, SPAG11B, BUB1B, RP11-225N10.3, DUSP10, WRN, GADL1, AL023806.1,
CLK1, FAM13C, SPG11, CDC42BPA, PGGT1B, RP11-51L5.5, UTP15, RALGAPA2, DIO1, PLK4, DMRTA2, ZNF280D, MBD5, DENND4C, PKD2, OCLN, CEP112, RP11-169L17.3, KLHL24, SLCO5A1, RPL30P2, LRRN4, ARHGAP15, MASTL, THUMPD1,
PARP15, LDHC, SEMA3A, DPY19L2, AC025263.3, DUXAP9, OLA1P3, UBR2, HTN3, BAG4, ZNF808, EYA3, LRRC40, ZFP90, SRSF6, TEX35, CTC-295J13.3, FGD4, IGFL4, ZFP82, SRGAP2B, ARID4A, ERVW-1, RIMKLB, CCDC122
